oxaloacetate tautomerase activity
Xenopus tropicalis, Gene Ontology annotations

Catalysis of the reaction: oxaloacetate = enol-oxaloacetate.

Identifier: GO:0050163
Parent terms: is a intramolecular oxidoreductase activity, interconverting keto- and enol-groups
Aspect: molecular function
Evidence codes: IEA electronic annotation

Genes annotated directly (2):
- fahd1 (fumarylacetoacetate hydrolase domain containing 1): enables, IEA
- fahd2a (fumarylacetoacetate hydrolase domain containing 2A): enables, IEA
